GO term: phosphate-containing compound metabolic process
Species: Homo sapiens
Database: Gene Ontology annotations
Description: The chemical reactions and pathways involving the phosphate group, the anion or salt of any phosphoric acid.
Identifier: GO:0006796
Synonyms: phosphate metabolism
Parent terms: is a metabolic process
Child terms with annotated genes: phosphorylation (330); dephosphorylation (135)
Aspect: biological process
Further genes annotated only to more specific terms: 455
Evidence codes: IBA biological aspect of ancestor; IDA direct assay; IEA electronic annotation; IMP mutant phenotype; NAS non-traceable author statement; TAS traceable author statement

Genes annotated directly (18):
- ACYP1 (acylphosphatase 1): involved in, TAS PMID:3026468
- ACYP2 (acylphosphatase 2): involved in, TAS PMID:8268218
- ENPP1 (ectonucleotide pyrophosphatase/phosphodiesterase 1): involved in, IDA PMID:10513816; IDA PMID:11159191
- ENPP3 (ectonucleotide pyrophosphatase/phosphodiesterase 3): involved in, IDA PMID:10513816
- EPM2A (EPM2A glucan phosphatase, laforin): involved in, IEA
- IMPA1 (inositol monophosphatase 1): involved in, IMP PMID:1377913
- IMPA2 (inositol monophosphatase 2): involved in, TAS PMID:9322233
- INPP1 (inositol polyphosphate-1-phosphatase): involved in, TAS PMID:8390685
- INPP5D (inositol polyphosphate-5-phosphatase D): involved in, TAS PMID:8769125
- LHPP (phospholysine phosphohistidine inorganic pyrophosphate phosphatase): involved in, IDA PMID:12801912
- PPA1 (inorganic pyrophosphatase 1): involved in, TAS PMID:10542310; IEA; IBA
- PPA2 (inorganic pyrophosphatase 2): involved in, IEA; IBA
- PTPRB (protein tyrosine phosphatase receptor type B): involved in, TAS PMID:2170109
- PTPRD (protein tyrosine phosphatase receptor type D): involved in, NAS PMID:7896816
- SLC17A2 (solute carrier family 17 member 2): involved in, TAS PMID:9149941
- SLC17A4 (solute carrier family 17 member 4): involved in, TAS PMID:10319585
- SLC20A1 (solute carrier family 20 member 1): involved in, TAS PMID:8041748
- TGFB1 (transforming growth factor beta 1): involved in, IDA PMID:10513816
